Organism: Homo sapiens
Source: MSigDB 2026.2.Hs, GO biological process

Members (21):
- C3 (complement C3)
- C1QA (complement C1q A chain)
- ITGAM (integrin subunit alpha M)
- PLXNC1 (plexin C1)
- XKR8 (XK related 8)
- CX3CL1 (C-X3-C motif chemokine ligand 1)
- C1QL1 (complement C1q like 1)
- VANGL2 (VANGL planar cell polarity protein 2)
- EPHA4 (EPH receptor A4)
- ADGRB3 (adhesion G protein-coupled receptor B3)
- KCNK13 (potassium two pore domain channel subfamily K member 13)
- CX3CR1 (C-X3-C motif chemokine receptor 1)
- ITGB1 (integrin subunit beta 1)
- NGEF (neuronal guanine nucleotide exchange factor)
- CASP3 (caspase 3)
- ADGRG1 (adhesion G protein-coupled receptor G1)
- TREM2 (triggering receptor expressed on myeloid cells 2)
- SARM1 (sterile alpha and TIR motif containing 1)
- C1QC (complement C1q C chain)
- DKK1 (dickkopf Wnt signaling pathway inhibitor 1)
- C1QB (complement C1q B chain)

Gene list: GOBP_SYNAPSE_PRUNING
synapse pruning
Exact source: GO:0098883
